# mmu-miR-653

Organism: Mus musculus
Source: Enrichr library TargetScan microRNA 2017
Set type: predicted targets of a microRNA
Resource: http://www.targetscan.org/

Genes (1718):
Rph3al, Ndufc2, Cdc27, Fbxo3, ZNF644, Cdca4, Pde1c, Arfip1, Il1rap, Irag1, Zbtb4, C10ORF62, Neto1, Hook3, Prtg, Grik3, Magea3, Slitrk6, Ube2q2, Tacr2, Dgkd, Ccdc30, Mcts1, Parp16, Gnl1,
Scn2a, Mbnl2, Ccnd2, Acly, Mtus1, Cdk6, Rab3il1, Rtf1, Ces5a, Atf7, Zswim6, Pcdh17, Nfam1, Elac1, Rab3b, Tram1, Lrrc58, Acvr2a, Gcnt2, Hoxd8, Rnmt, Map2, Usp13, Leng8, Enpp1,
Fstl1, Ccl17, Fgf7, Fam133b, Mphosph9, Spice1, Pigf, Samd9l, Ccdc169, Xpo7, Slc2a2, Zcchc8, Tbx2, Mical3, Sypl2, Adprhl1, Pdlim2, Prxl2b, Ybx1, Zdhhc20, Dcx, Ndst1, C5ORF63, Scfd2, Scml4,
Ell2, St8sia3, Oip5, Acvr1c, TRIM6-TRIM34, Aida, Pdik1l, Vps36, Ap1ar, Il17a, Riox2, Serinc2, Crmp1, Ano3, Vps53, Acrv1, Lpo, Foxred2, Tafa3, Elavl1, Pola1, Psma5, Six2, Sfrp1, Pcdhb16,
Rragd, Per3, Kalrn, Tmem60, Spcs3, Ubox5, MAGEA12, Ptprq, Nxph2, Akap6, Gga2, Thsd7b, Ermap, Dpyd, Pgam5, Neo1, Afg2a, Tram2, Tyw5, Trim37, Ezr, Dbh, Scd1, Dele1, Timm8b,
Ccdc117, Lmo4, Fzd4, Denr, Btf3, Cdkn2d, Tmem61, Ccdc68, Krtap24-1, Bmpr2, ZNF248, Abcc9, Fbxo28, Arl3, Gria2, St8sia4, Adamtsl3, Abi2, Plrg1, Csmd2, Pdzrn3, Plekhn1, Cyfip2, Nova1, Elmo1,
Sbf2, F2rl2, Abhd3, Shox2, Cdh6, Uri1, ZNF544, Rims2, Abca12, Rmdn3, Tubal3, Sufu, Trim2, Krtap3-3, Cdk13, C6ORF89, Ggct, Synj1, Runx1, Slc71a2, Ss18l1, SIAH1, Sirpa, Mecp2, Olr1,
Slco4c1, Cripto, Adamtsl1, Grem1, Gdap2, Kcnma1, Ifi44l, Shisa2, Rgma, Ca5b, Zfyve28, Frmd4a, Bbs7, Dock7, Grik2, Lsm5, Pgm2, Uprt, Ap3s1, Mras, Dut, Rbmx, Cpxcr1, Zic2, Dclk1,
Pcsk6, Sema5a, Eloc, Slc25a16, Gjb4, Fancl, Rbm12b1, Tnfrsf21, Tbkbp1, Prdm2, Tm9sf2, Frrs1l, Ano5, Tshr, Hdx, Stn1, Pcdh19, Six3, Ptprb, Foxl1, Rbmxl2, Tmem132b, Zbtb33, Rhag, Lrp11,
C1ORF141, Itgb8, Cyp27a1, Ccpg1, Inhba, Bean1, Abca1, Rrs1, Tbl1x, Rapgef6, Dtx4, Cops7b, Sfi1, Xpnpep3, Eya1, Nif3l1, Casp9, Zkscan1, Macc1, Tkfc, Tyrp1, Col23a1, Cxcl5, Fads1, Lingo2,
G6pc2, Dlx4, Naaladl2, Rab11a, Cab39, Tmod1, Nucb2, Rap2a, Reps2, Ank, Ncam1, Pax6, Vipr2, Pdha1, Nphs2, Rabif, Nek3, Mb21d2, Lnx2, CHRFAM7A, St6gal1, Mlxip, Zdhhc3, Exph5, Pnma8b,
Crebbp, Slc11a2, Plekha6, Tab3, Pde5a, Helz, Syt10, Kcnd1, Cadm1, Kpna4, Nln, Nrsn1, Npm1, Spred2, Ptp4a1, Psmd6, Uggt1, Haus2, Fam199x, Rab39b, Rell1, Camk2a, Stag2, Calcb, Ret,
Nsd2, Psma8, Slc5a12, Pnisr, Zfp36l1, Pcdhb4, Aqp4, Adamts16, Hhipl1, Asb4, Chst7, Slc35c1, Exosc1, Zfp516, Lrp8, Rps6kb1, Zcchc14, Vsig4, C20ORF202, Yipf6, C5ORF47, Surf4, Nsg2, CXORF38, Usb1,
Taf2, Dip2b, Selenot, Phactr2, Il1r1, Sarm1, Rasl12, Myo16, Klhl9, Fam110b, Ubr3, Sfmbt2, Synpo2, Capza1, Reck, Tspyl1, Gtpbp2, Ermp1, HPR, H4c3, C18ORF54, Bicd2, Onecut2, Fbxo33, PQLC2L,
Vax1, Pln, Slc13a3, Scai, Cntd1, Foxa1, Gfra1, Hs1bp3, Ppm1l, Casc3, Tpk1, Klhl14, Slc22a3, Sema3a, Zmiz1, Dip2c, F5, Nme4, Axin1, Igfbp3, Creg2, Epdr1, Pip4k2a, Pabpc1l2a, Mro,
HIST1H2BD, Zfp800, C1d, Hdac5, Pabpc4l, Gck, Igf2bp1, Ppp2r2b, Lyz1, Macrod2, Pnpla8, Ccbe1, Ddx17, Bach2, Sap18, Faap20, Icos, Kcnk10, Cc2d2b, Dcaf8, Anks6, Nhlrc1, Akr1d1, Eif3j1, Nfkbiz,
Sap30bp, Dis3, Acer2, Slc16a7, Prr27, Rgs17, Slc8a1, Med13, Ppil6, KIAA1147, Spock1, Lipf, Jak1, Zmym2, Irs2, Rgs4, Cox15, Adar, Asb8, SLC2A4RG, Vangl1, Nalf1, Wscd1, Nacc2, Atp2c1,
Pikfyve, Ophn1, Prkar2a, Pds5b, Vcam1, Spock3, Zfyve1, Fyb2, Synj2bp, Trmt9b, Marchf1, Itga1, Mafg, Cdkal1, Nampt, Xrn1, Klhl31, Zscan22, Dlg2, ZNF286A, Smad2, Scg3, Ccdc149, Pdk4, Kif16b,
Dgkz, Amer1, C20ORF194, Il18r1, Rgs21, Ccna1, Tmem47, Senp5, THAP9, Dlc1, Slc1a1, Cldn11, Pitpnc1, Trim5, Calml4, Exog, Got2, Ttc39b, Clmn, Zfp354c, Birc6, Sema3d, Gatad2b, Taf9b, Prdm1,
Rnf114, Smarcc1, Dbt, Exoc8, Xkr9, Zfp263, Rbm27, Slc10a2, Oas1b, Tigd2, Mtmr7, Cdc40, Atg13, Lrrc26, Pkd2, Uxs1, Tcaf1, Hspa12a, Dld, Taf4, Muc15, Spred1, Fancf, Slc17a5, Pcdh7,
Slc17a6, Crebl2, Zbtb49, Syt14, Chad, Cpox, Mmp2, Dclre1b, Arl8a, Arid5b, Runx1t1, Pik3r1, Nfix, Mfap3, Rffl, Cald1, Atp2b2, Trdmt1, Ptger4, Aicda, Angptl1, Atp10a, Nus1, Mefv, Moxd1,
Rab40b, Notch2, Rrm2b, Calm2, Lce6a, Purb, Zeb1, Adipoq, Ppargc1b, Mitf, Cd1d1, Ppp1r2, Scml2, Cd93, Mtmr10, Oxct1, Sh3pxd2b, Pot1a, KIAA0408, Glg1, Them4, Entpd8, Tcp11, Aak1, Flg,
PCDH11Y, Map4, Dctn4, Usp42, Pcsk2, Etv1, Thsd4, C14ORF39, Fam174b, Gcdh, Mrpl35, Pdgfa, Gja3, Ect2, Map1b, Jakmip3, Mob2, Mob1b, Capn8, Csk, Fbxo36, Lancl2, Slc25a53, Skp1, Qki,
Nat1, Aff1, Tnfaip3, Atxn7l3b, Ndfip2, Prdm9, Zfp217, Glo1, Glrx, Kmt2c, Cyp11b1, Pa2g4, Rab3ip, Gdpd4, Ica1, ZNF25, CNTNAP3B, Tshz2, Gm39501, Gm50487, Ccny, Eif3a, Slitrk1, Myrip, Rnpepl1,
Accs, B4galt2, Amot, Fign, Dner, Atat1, TPD52L3, Prr14l, Chd9, Sqstm1, ZNF417, Plxna2, Ndfip1, Srgap1, Stat5a, Syt2, Sin3a, Actr2, Prdx6, Tspyl2, Ppp1r12a, Adtrp, Sdhc, Tpr, Ralgapb,
BAGE, Nrep, Pogz, Gpat3, Larp4, Hectd2, Il31ra, Mrc1, Rock2, Mtcl3, Mat2a, Mmp28, Rab27b, Sgip1, Tet3, Tbc1d15, Clhc1, Gid8, ZNF154, Ehhadh, Mkx, Csmd1, Pip5k1a, Dpagt1, Rabgef1,
OR4C13, H3f3b, Kprp, Plcxd3, Tlcd4, Prpf4b, Mcph1, Smg6, Plekha8, Gpatch8, Socs4, Dhx33, Ccdc71l, Tmem97, Glcci1, Nfia, C1ORF27, Src, Fam8a1, Gja5, Hibadh, Fdps, Tasor2, Trappc13, GAGE1,
Mthfr, Hs2st1, Arih1, Plpp3, Phtf2, Apobec4, Nono, Sh3d19, Gabra5, Dnal1, Nid2, Impg2, Zcchc2, Cdsn, F9, Cndp1, Kcmf1, Eif2s1, Cdh19, Rbm46, Il12b, Inip, Prkci, Ccdc85c, Ackr4,
Prrx1, Iqschfp, Zfp664, Gata6, Gjb2, Eid2, Tmprss2, Oga, Opn1mw, Golm1, Evi5, Fam216b, Aspn, Hacd3, Ccz1, Sh3pxd2a, Cul4b, Pirb, Kcnmb1, Krtap3-2, Spata2, Cnot7, Tmf1, Bnip3l, Adamts5,
Ing3, Cox16, Mctp2, Foxn3, Elfn2, C5ORF64, Rara, Tle5, Zfhx3, Tmem26, Vps26b, Tial1, Tgfbi, Cip2a, Slc4a7, Ctbp1, Lmx1b, Gucy2c, Tac2, Tns3, Pnrc2, Uhmk1, Zbtb41, Kansl1, Nudt19,
Otud5, Gcc1, Entpd4, Ppargc1a, Nr2f6, Ywhaz, Zpld1, Ptprz1, Lrr1, Bcat1, Bmpr1a, C6, Baz1a, Igfbp5, Cytip, Echdc1, Trim33, Klrg1, LILRB2, Rcor3, Brd4, Celf4, Nfib, Samd3, KIAA0100,
Celf2, Mapkapk2, Pdzd7, Dgcr8, Ptpro, TTC30A, Bhlhb9, Ube2n, Csf2rb, Cbx5, Cyld, Kcnh8, Nrxn3, Nedd4l, Zfp280d, Arid1a, Slc2a4, Ctnnd2, Mgam, Ptar1, Vamp1, Nmnat3, Tet1, Fgd4, Arhgap40,
Col6a6, Fbxo32, Epb41l5, Stim2, Ca13, Zfp518b, Hsd11b1, Aff4, Slc17a2, Zc2hc1a, Lacc1, Ddx19a, Cwc22, Zfp28, Dkc1, Hnrnpk, Spry2, Marchf7, Mocs3, Tmem33, Tex15, Zxdb, Sri, Lrp2bp, Mycl,
Setx, Adcy9, Jmjd6, Agbl2, Slc1a2, Cep120, Son, C17ORF47, Aimp2, Dlg5, Stx7, St7l, Gramd2a, Zc3h13, Ano6, Fam114a1, Tnni1, Tax1bp3, Ptchd1, Desi2, Dido1, Topors, Ptdss2, Aff2, Hectd1,
Larp4b, Pfkfb2, Adra1a, Rnf138, Ppl, Aifm3, Itga6, Tmtc1, Elk4, Rsu1, Crebrf, Zfp532, Tnrc6b, Mfap3l, Tubgcp3, Tmem169, Gmeb2, Dok3, Tmx2, Il7, Tle1, Atp2b1, Slc5a9, Lrit1, Rab8b,
Kcnt2, Foxi1, Klhdc10, Bptf, Cenpk, Gypa, Rgl1, Ago4, Themis, Epm2aip1, Xylt1, Or5m3, Otud6b, Tnfrsf11b, Epha7, Gapt, Fat4, Mdga1, Pard3b, Trpa1, Stk32b, Bclaf1, Hao2, Tada2b, Exoc4,
Mylk, Gpr158, Pten, Lrrc8b, Syt4, ZNF780A, Cyp1b1, Tph2, ZNF839, Bok, Fgf18, Tril, Jade1, Nudcd1, SERPINB3, Mrpl50, Mdga2, Otud1, Kndc1, Disc1, Ube2v2, Tenm4, Plekhb2, Nfat5, Mmp7,
Pkhd1, Aadacl3, Map3k2, Pdgfra, ZNF275, Pax7, Bbx, Gpc6, Lbr, Ylpm1, Mid2, Isca1, C4ORF26, Ccdc120, Myo5b, Zfp507, Egln1, BTN2A1, Med29, Sf1, Serbp1, Gjc1, Antxr1, Mkln1, Fgf9,
Arhgap42, Lratd1, Esrrg, Glra2, Peli1, Meox1, Or5b12, Arrdc3, Clock, Gpr171, Ipo7, A1cf, Isy1, Gpr173, Ddx6, Fam180a, C17ORF78, Dmac1, Fgf23, Yy2, Arhgap10, Utp15, Epn2, Fmo2, Phc3,
Ocln, Dpp6, Mtx3, Btn2a2, Rai14, Zfp90, Ppm1f, Traf3, Shisa6, Pcdhb9, Raver1, Grm6, Rnf135, Caprin1, Spag1, Vat1l, Plxnc1, Slc26a8, Srgap2, Mthfd1l, Bdp1, Ipcef1, Adipor2, Cxcl12, Bace1,
Perp, Dgkb, Elf2, Btbd3, Lurap1l, Peg10, Vezf1, Pdgfd, Eda2r, Lrrn3, Oxr1, Ncbp2, S2bpcox16, Acsl4, Adat2, Trp73, Slc35a5, Mbd4, Adgrf3, Insyn2a, Pacrgl, Dcc, Ccdc124, Arhgap5, Poldip2,
Churc1, Cacna1e, Mccc2, Aqp6, Dynlt5, Gzf1, Ncam2, Scn3a, Ccdc93, Def8, Slc36a4, Pakap, Ankrd22, Fstl4, Ccdc50, Pou4f1, Tom1l1, Pabpc1l2b, Kcnj13, C17ORF50, Stbd1, Hnrnpa3, Lpp, Orai2, Slc45a2,
Grin3a, Msmo1, Slc35f1, Rps6ka3, Kcne3, Dcstamp, Tmem215, Srrm4, Zc3h14, Txlng, Smim15, Rhoq, Rfx7, Frmd4b, Ccser1, Zfp112, Zic1, Slc2a1, Ampd3, Rps6ka5, Parva, Rab7, Hs3st4, Nr6a1, Lhx6,
Kif1a, Pcbp2, Nme7, Tmem121b, Nexmif, Spag9, Ebf3, Stam, Pnpt1, Kcnh1, Dcaf11, Wwtr1, Map7d3, Rgcc, ZNF587, Tbc1d30, Sacm1l, Rbms3, Eya4, Nsl1, Zbtb44, Hnrnpa2b1, Slc26a2, Arhgef26, Unkl,
Schip1, Mgat2, Kdm7a, Tmtc3, Vav3, Zbtb18, Ythdf3, Alkbh8, Kcnn3, Scube2, Gabra4, Antxr2, Svopl, Oaz2, Dcaf12l2, Pou2f1, Txk, Sp4, Gpr65, St6gal2, mt-Tp, Ccdc146, Slc26a7, Ube2g1, Ywhae,
Fkbp3, Htr2c, Vsig10l, Abi3bp, Pitpnb, Zc3h12c, ZNF169, Rassf6, Gpx6, Il1a, Urb2, Cdv3, Trhde, Homer1, Unk, Drp2, Wdr36, Bach1, Dtna, Msl3, CLCA4, Mppe1, Adap1, Chac2, Clip1,
Rnf34, Cdk14, Stx12, Fbxl16, Arhgap6, Slc28a3, Fmr1, Tle4, Ubtf, Zfp704, Mybl1, Unc5c, Ldlr, Ifit1, Tmed10, Sipa1l1, SSX4, Clxn, Cyb561d1, Myocd, Mzt1, Vps13d, Zmat2, N4bp2, P4ha2,
Nudcd3, Eid1, Cd27, Psmc3ip, Dock5, Tlcd3a, Pygb, Hs6st3, Pla2g5, Pak2, Nipal2, Aplnr, BEX5, Dpysl5, Lrrfip2, Gapdhs, Ppp2r5c, Lamp2, Dsg4, Rarres1, Gjd3, Agfg1, Grem2, Slc19a3, Mbl2,
Spats2l, Pdlim4, Rpp30, Rbm41, Ptgfr, Pkia, Ciao1, Scn3b, Rad23b, Per2, Slc7a2, Slitrk5, Eif4e3, Slc35a1, Rhobtb1, Tceal6, C7ORF31, Rpl39, Sepsecs, Rab11fip2, Ms4a4a, Gdf9, Mlf1, Usp9x, C8ORF59,
ZNF233, Gpm6a, Cep128, Nfrkb, Deptor, Alx4, Zbtb46, Zbtb14, Rab38, Gpr85, Oca2, C5ORF56, Adamts6, Galntl5, Ikzf1, Vamp3, Agpat5, Grsf1, Tmem252, Zdhhc15, Tmem245, SSX3, Rnf182, Acox1, Sec24c,
Ctdspl2, Tnrc6a, TP63, Cttnbp2nl, Elovl6, Lrrc15, Nts, Kctd16, Cldn18, Olfm3, Galnt7, Il17ra, Pcsk5, Masp1, Apaf1, Ccnj, Abtb2, Rftn1, Thsd7a, Prickle2, Aplp2, Tll2, H3f3a, Prpf38a, Slc2a13,
E2f4, Zfyve16, Akap5, Edil3, P2rx3, Slc7a11, Jazf1, Fcho2, Sntb1, Gabpa, Sbno1, Pde6d, Zc3h11a, Tcf7l2, Itga4, Bhlhe40, Gria3, Cds2, Slc16a2, Tk2, Akt3, Sulf1, Flrt3, Fgf12, KLLN,
Tmem38a, Pik3r3, Fgf2, Niban1, Tacc1, Ago1, Zfp638, Rbl2, Pde11a, Nf2, Podxl, Ppm1e, Tmtc4, Liph, Vapb, Pdgfrl, Vwa3a, Arhgap27, Trim34a, Kcnj16, Grk3, Pkp1, Fam124a, Gns, Clasp1,
Mon2, Rptn, Mpp7, Rnf150, Atg9b, Arhgap26, Mmd2, Actr3, Zc3h12b, Cacnb4, Twf1, St6galnac3, Arvcf, Dusp10, Camsap2, Ccl20, Pcdh10, Cxcr6, Gpr83, Ip6k2, Kctd15, Rfesd, Ino80d, Rbm18, Ywhab,
Lrp12, C18ORF25, Opcml, Rnf217, Ipmk, Syt1, Kcnj10, Cited2, Eps8, Cyth4, Cybrd1, Paf1, C10ORF90, Col12a1, Coro6, Nrip1, Corin, Mfrp, CNTD2, Dazap1, Trim58, C14ORF37, Brd3, Usp53, Mettl23,
Rnf144a, Creb1, Lep, Sirt1, Arhgef6, ZNF286B, Pura, Hnmt, Srd5a2, Cul3, Golph3l, Asb14, Jrk, Rbm42, Sh3tc2, ZNF790, Agmo, Cisd2, Mtap, Pabir1, Wdr76, Pclo, Snx19, Adamts18, Crhbp,
Smad3, Rora, Prex1, Scn1a, CCNI2, Atp10d, Ubn1, Col11a1, Slc39a11, Rhbdd1, Errfi1, Akap10, Ghsr, Gmpr2, Kif26b, Pld1, Bend6, Dlat, Cfap97, Ncs1, Mr1, Dph6, Gja1, Plekhm3, Cdc73,
Tmem164, Sec24b, Uba7, Grp, C5ORF38, Wdr7, Cntnap3, Trub1, Dpy19l4, Impact, Kcnip2, Nptx1, Zfp62, Prdm10, Gask1b, Rad18, Adgrf2, Slc5a7, Uqcrc2, Tent5d, Abhd5, Cyp11b2, Cdc42ep3, Hycc2, Zcchc10,
Zfp710, Wdr64, Spon1, C12ORF75, Ric8b, Dio2, Fut4, Adgra1, Tpp1, C2ORF68, Pde10a, Klhl15, Rabl3, Kmo, Hs3st5, Fktn, Fzd1, Egr2, CXORF40A, Gfi1, Stra6, Rnf157, Pbx1, Bgn, Slc7a14,
S100a10, Qser1, Etv6, Alg10, Slc10a1, Acad9, Yes1, Tyrobp, Tmem229a, Veph1, Pcdh15, Krt4, Hnrnpul2, Bloc1s6, Spty2d1, Ccdc88a, Rims4, Ctsc, Hoxb3, Klf12, Diaph3, Slc39a9, Vip, Slc41a1, Neurl1b,
Plxna4, Lcor, Sprr1b, Ppp1cb, Pcyt1b, St8sia2, Rnls, Pgm2l1, CCZ1B, Pcdh11x, Smu1, Slc5a8, Timm22, Mpped2, Rcor2, Msx2, Emp2, Nacc1, Ust, Mdfic, Stx17, Zfp512b, Mamdc2, Cbl, Trps1,
Lrp2, Bzw2, Uchl5, Itm2a, Stt3a, Krt12, Rpp25, Zbtb20, Wdr17, Chrna7, Chml, Ccdc152, Nav3, Klhl29, Adcy7, Mbnl3, Chm, Mipol1, Brcc3, Or51e2, Zbtb1, Limk2, Trdn, Fmn1, Dusp23,
Cybb, Tmem106b, Cltc, Crot, Aqp3, Slc44a5, Tspan5, Shisal1, Ckap2, Gan, Morc4, Calm3, Lrch1, Ranbp2, Spin1, Fam135a, Rsf1, Cxcl9, Hey2, Fmnl3, Enah, Chrna5, Rprd1a, Add2, Rsad2,
Tsc22d2, Asf1a, Syt6, Trim44, KIAA1324, Depdc1a, Tmem135, Fbn1, Rpgrip1l, Ralbp1, Marchf3, Pgr, Loxhd1, Tspan9, Mphosph6, Znrf2, Ktn1, Trim23, Fyco1, Rufy3, Lyplal1, Brwd1, Lpgat1, Itgav, Zfpm2, Septin6,
Ptprt, Pptc7, Ppp2r2a, Ppp1r9a, Hnf4g, Ehd3, Sdr16c5, Cnot2, Adgrl1, C1ORF194, Txlnb, Ypel2, Ints2, Naa50, Lrtm2, Smco3, Atxn1, Pdlim3, Ankrd34b, Slc25a36, Ccl2, Mmp16, Gna14, Rtkn2, Gabrb1,
Nanos1, Nlrp1a, Tent4a, Tnf, Slu7, CYP4F22, Slc24a2, Cep85l, Fpgt, Prr16, Prlr, Clint1, Tbc1d2b, Ppm1a, Crisp1, Lnp1, Crebzf, Jmy, Sox5, Cacna1c, Usp45, Hoxc13, Ppp2r1b, Dpt, Sanbr,
Wdr72, Pdcl, Vps13b, Pfkfb3, Akr1b10, Zfp42, Il2rg, Nufip2, Cit, Atp10b, Lynx1, Ano8, Styx, Sos1, Gpr137c, Bicral, Ctbs, Armc1, Neil1, Adgrg5, Cerkl, Phyhipl, Phf21a, Lrrtm2, Mbnl1,
Adamts10, Abcc4, Padi2, Cntn4, Dnm3, C15ORF41, Dcp2, SSX4B, Dach1, Atcay, Zfp654, Tfdp2, Il6ra, Osgepl1, Aebp2, Nrxn1, Ctnnb1, Mat1a, Wnk1, Ablim1, Atrn, Zpbp, Far1, Hmga2, Srprb,
Dcun1d5, Grm1, Cadm2, Septin8, Mllt3, Hsf5, C15ORF52, Pik3ap1, Wasl, Lgi1, Zfp592, Slco5a1, Cisd3, Ptn, Trem1, Rimkla, Plag1
